# COPII receptor activity

Organism: Dictyostelium discoideum
Source: Gene Ontology annotations
Aspect: molecular function
Evidence codes: IBA biological aspect of ancestor; IEA electronic annotation

Binding specifically to a substance (cargo) to deliver it to a COPII transport vesicle. Cargo receptors span a membrane (either the plasma membrane or a vesicle membrane), binding simultaneously to cargo molecules and coat adaptors, to efficiently recruit soluble proteins to nascent vesicles.

Genes annotated directly (1):
- DDB_G0291374 (transmembrane protein): enables, IEA; IBA

Identifier: GO:0097020
Parent terms: is a cargo receptor activity
